Organism: Mus musculus
Source: Mouse Genome Informatics, Mammalian Phenotype annotations of single-gene genotypes

Genes whose perturbation gives this phenotype (2):
- Efnb2 (ephrin B2): Efnb2<tm1Henk>/Efnb2<+> PMID:17158005
- Slc26a4 (solute carrier family 26, member 4): Slc26a4<tm1Egr>/Slc26a4<tm1Egr> PMID:17200157

Phenotype: abnormal vestibular endolymph ionic homeostasis
anomaly in the processes involved in the maintenance of an internal equilibrium of charged molecules in the vestibular endolymph
Identifier: MP:0006391
Parent terms: is a abnormal vestibular endolymph physiology
